Organism: Mus musculus
Source: Mouse Genome Informatics, Mammalian Phenotype annotations of single-gene genotypes

Genes whose perturbation gives this phenotype (1):
- Kifbp (kinesin family binding protein): Kifbp<tm1a(KOMP)Wtsi>/Kifbp<tm1a(KOMP)Wtsi>

Phenotype: thin vagus nerve
slender appearance of the autonomic, sensory and motor axons of the tenth cranial nerve
Identifier: MP:0013832
Synonyms: thin CN-X; thin vagal nerve
Parent terms: is a abnormal vagus nerve morphology
